Gene list: MP_ABNORMAL_FIBROBLAST_ADHESION
Species: Mus musculus
Database: MSigDB 2026.2.Mm, Mammalian Phenotype Ontology
Description: any anomaly in the adhesive properties of fibroblasts, resulting in abnormal cell to cell and cell to extracellular matrix (ECM) interactions
Exact source: MP:0014697

Members (23):
Ston1, Myh9, Zyx, Itga2, Postn, Tgm2, Dlc1, Itga11, Daam1, Cripto, Vcl, Brca1, Palld, Dnm1l, Nckipsd, Mtss1, Coro2b, Calr, Col13a1, Mxra7, Fndc3b, Coro7, Rapgef1
